POU3F4 (POU class 3 homeobox 4)
Homo sapiens, ChEA3 tissue library, prostate

Content: genes co-expressed with the factor in samples of this tissue

Co-expressed genes (300):
RP11-304C12.4, RP11-304C16.3, CIR1P1, GSX1, STMN1P2, OR4D9, OR7A3P, GLYCAM1, OR5T3, MTND2P39, RP11-197P3.1, RP11-471G13.5, CSF2RBP1, NIFKP7, NANOGNBP1, OR7E109P, P2RY10BP, RP11-769N22.2, HMGB3P2, OR5K3, TRIM60P16, SLC32A1, CCDC140, OR4A3P, CBX3P8,
OR6C7P, CTC-457E21.4, KIR3DS1, ACTR3BP1, RP11-483E23.12, RP11-536P16.11, CIR1P3, MAGEB18, AGGF1P7, FMO8P, GLUD1P9, RP11-506B6.5, SEC63P2, NLRP5, OR5M4P, RP11-235G24.2, DUX4L33, TMEM225, RPL31P13, RP11-38O23.7, IGHVIII-44, CKBP1, SPATA31A3, CYLC1, VN1R104P,
RP11-313C15.2, OR5T1, LRRC72, RP11-1137G4.5, TRIM60P19, OR4N1P, RP11-1137G4.4, KATNBL1P1, PTH, GUCY2F, NDUFB4P9, RP11-408E1.1, CYCSP43, PRR23B, CST8, SPMIP10, KB-288A10.17, SEPHS1P7, RBPJP2, RP11-289E15.1, SPATA31A6, BPIFB5P, FAM197Y6, RP11-118H4.3, TSPY6P,
AC007204.3, STMN4, RARRES2P9, OR9K2, RP11-351E7.2, RP11-355B11.1, IGKV2OR2-1, RP11-39H3.1, TCP11X2, CTD-2054H24.1, DEFB106B, LCE2D, CTD-2335L22.6, FTLP13, TSPY1, SDAD1P4, MSANTD2P1, SLC20A1P3, RP11-316M21.9, XTBD1P3, XXBAC-BPG34I8.3, LALBA, VN1R69P, OR6C74, RP11-402G3.6,
SMR3A, VN1R74P, RP11-397G17.1, KIR2DL3, IFNA6, CTD-2007F2.1, GUCA1C, AC092170.1, NAP1L4P2, OR7E25P, SLC6A6P1, RP11-216M21.9, OR5D3, FAM197Y1P, RP11-362B23.1, RP11-693I21.1, OR8I2, OR7E116P, RPS28P8, MAPKAPK5P1, CLEC4GP1, BPIFB3, CACNG5, AMBN, RP11-5O23.1,
COX5BP8, SAGE3P, LL0XNC01-16G2.1, IGKV3OR2-5, AC096775.2, NTAN1P3, LRRC34P2, CTD-2358C21.2, MTND1P20, OR11H1, AP000889.2, HPRT1P1, TUBB8P4, RP11-20B24.3, TRAF6P1, RP1-215K18.4, KERA, RP11-81A1.8, AC012075.1, RAB28P2, HNRNPDLP1, OR1E2, MROH4P, LUZP4P1, GFRA4,
OR5BS1, OR10X1, AC079395.1, GJE1, RP4-620E11.5, OR6N2, MRPS33P4, CEP57L1P1, RBM22P1, RP11-146P2.1, OR4A18P, Z84721.4, MAGEA13P, TAAR9, AP000244.11, GSX2, RP11-10A2.1, MTCO1P52, RP11-564C4.4, CDY8P, RP11-25D10.2, IGKV1OR2-118, OR5AK2, TRBV7-1, CTC-360J11.6,
RP11-65E10.1, OR8J2, TRIM64C, RP11-1H8.6, RP11-758I14.2, OTOG, RP11-52B19.1, OR51AB1P, OR2AI1P, CTD-2165H16.3, OR4D2, MTCO2P7, RP11-744J10.2, OR4K3, DUTP4, AC004062.2, RPS3AP50, MTCYBP8, CFAP251, AC073464.6, SLC20A1P1, CYP2A7P1, EIF5P2, OR10N1P, RPL35AP18,
BOD1P2, RP11-348M3.6, TSPY17P, SCGB1D4, DUSP12P1, RP11-359B20.5, CRYGA, ANKRD26P2, XXBAC-BPG13B8.11, RP11-745K9.2, MC3R, RP11-642D6.1, IGLV3-6, RPS5P7, OR5AN2P, AC073465.2, RP11-483E23.2, AC009965.1, SLC20A1P2, TRBV11-3, OR1D2, AC106883.1, NTMT2, RP11-344L13.1, OR1D3P,
OR4C5, PGAM3P, RP11-539E17.3, SEPTIN14P1, OR11G2, DUX4L19, FAM197Y4, LRRC52, KRTAP9-2, KIF2B, RP11-414H17.2, RP11-583F24.7, RP11-158O16.1, RP11-360K13.2, GARIN3, RP11-296C13.1, OR2T1, OR4C2P, OR5BN2P, OR5J7P, DUX4L18, RP1-31B8.1, MTCO1P51, RP11-1082I11.2, LYZL6,
RP11-507F16.1, DSTNP5, RP11-569H17.1, SALL4P6, CNGA3, VN1R36P, AC092566.1, RP11-318G8.2, RAET1M, KRTAP17-1, FRG2LP, RPL7L1P7, AF165138.7, RP4-659I19.1, RP11-310H4.6, RP11-384D10.1, TAAR3P, AC073143.1, SPATA31D2P, RP11-432M8.20, MRPS18BP2, RFPL4AP7, HLFP1, KIR2DS2, RP11-407N17.2,
OR5H3P, AC006509.7, RP11-215I16.1, AC107399.1, RP11-173M1.3, RP11-419L9.1, OR10Z1, FGFR3P1, HMGN1P32, IGKV2-19, KB-1410C5.4, PNPT1P2, RBMY2OP, RP1-81D8.6, WFDC9, OR4S2, RP11-443C10.3, RP11-147B8.4, NTF6G, RP11-757O6.7, IGKV2-14, IFNA16, EEF1A1P41, RP11-703P11.1, PRSS3P3
